Organism: Homo sapiens
Source: Probes & Drugs

Targets (9):
- CLK1 (CDC like kinase 1): biochemical pActivity 6.08
- CLK2 (CDC like kinase 2): biochemical pActivity 5.24
- CLK4 (CDC like kinase 4): biochemical pActivity 6.58
- DYRK1A (dual specificity tyrosine phosphorylation regulated kinase 1A): biochemical pActivity 5.8
- DYRK1B (dual specificity tyrosine phosphorylation regulated kinase 1B): biochemical pActivity 5.74
- KCNH2 (potassium voltage-gated channel subfamily H member 2): biochemical pActivity 6.52
- SRPK1 (SRSF protein kinase 1): biochemical pActivity 8.36; cellular pActivity 7.22
- SRPK2 (SRSF protein kinase 2): biochemical pActivity 6.59; cellular pActivity 6.19
- SRPK3 (SRSF protein kinase 3): biochemical pActivity 6.78; cellular pActivity 5.21

Compound: SPHINX31
